Organism: Homo sapiens
Source: HGNC gene groups

Members (2):
- ALG10
- ALG10B

Gene group: Alpha-1,2-glucosyltransferases (ALG10)
Identifier: HGNC group 448
Parent terms: subgroup of Glycosyltransferases
